Organism: Gallus gallus
Source: Gene Ontology annotations
Aspect: cellular component
Evidence codes: IEA electronic annotation; ISS sequence or structural similarity

Genes annotated directly (1):
- CCDC61 (coiled-coil domain containing 61): part of, ISS

Genes annotated directly: part of, IEA (5):
- CEP128 (centrosomal protein 128)
- CEP170 (centrosomal protein 170)
- CNTRL (centriolin)
- KIF2A (kinesin heavy chain member 2A)
- NIN (ninein)

GO term: centriolar subdistal appendage
A protein complex which assembles on the mother centriole during cilium formation, adjacent and proximal to a centriolar distal appendage. In human, it contains ODF2, CNTRL, NIN, CCDC120c and CCDC68.
Identifier: GO:0120103
Synonyms: subdistal appendage of basal body; subdistal appendage of centriole; subdistal appendage of mother centriole
Parent terms: is a intracellular protein-containing complex; part of cilium
